squamous cell carcinoma cell
Homo sapiens, Harmonizome dataset TISSUES Text-mining Tissue Protein Expression Evidence Scores

Carcinoma developed from squamous epithelium, having cuboid cells and characterized by keratinization and often by preservation of intercellular bridges. Initially local and superficial, the lesion may later invade and metastasize. (BRENDA Tissue and Enzyme Source Ontology, BTO_0001289)

Set type: tissue
Association: protein-tissue associations from automated text-mining of biomedical literature
Measurement: association by text-mining

Genes (1352):
EGFR, TP53, CDH1, MMP2, AKT1, CA9, LTO1, SENP5, MMP9, CCND1, CASP3, FAM168A, BIRC5, STAT3, CDKN2A, SPACA9, VSNL1, STK32B, BAX, PRTFDC1, FGFBP1, IVL, MMP7, SERPIND1, HRAS,
FN1, BCL2L1, CDKN1A, CCNB1, ATM, MMP13, ATG16L2, UMPS, CDK2, RPLP0, CDK6, TRIM16, LRP12, PLAU, BIRC2, ATG4A, SERPINB3, SLC7A5, MIR31, CD44, S100A14, PRR20C, PRR20E, SRC, FRMD4A,
MMP3, ZMYND11, PRDM10, SERPINB12, ADRM1, SERPINI2, ITGA3, BSG, MMP1, DPYD, PRR20A, STK17A, MTOR, MIR184, TNC, CASP9, ERBB2, PDPN, PARP1, RECQL, ACCS, SKP2, DSG2, CASP8, MAN1A2,
VEGFA, TBX1, ARID2, ANXA5, LDOC1, DOCK10, EIF4A2, CAP2, BTBD7, JUN, PYM1, TGFB1, CDC25C, HGF, BTN2A1, DNAJB11, CAB39L, OSMR, PLG, PPIP5K1, SPRR2D, MET, TP63, SLC7A8, ATG9A,
PXN, CXCL12, TPD52L2, PCNA, BAG3, SUGP1, CDC42, TENT5A, PTGS2, TIMP2, MAP1LC3B, DSP, SKA1, ATG10, BCL2L11, FADD, HIF1A, HDAC9, CDK4, PLCG1, STAT1, DSG1, CTTN, XIAP, UNC13C,
MYCT1, TYMP, SERPINB13, MIA3, SFN, NOTCH1, ANXA1, NAA20, TOM1L1, MIR19A, SNX3, IFIT2, SERPINB11, MIA2, SSR1, SNX5, S100A4, CD82, TYMS, RHBDF1, CIB2, STXBP4, RARS1, CXCR4, NRAS,
G3BP1, DAP, ALOX12, CXCL8, MMP14, CCN1, CXCL14, PTGES3, LRIG1, EGFL7, ZHX2, LY6D, HOXC10, CAP1, PKP1, ITGB1, RARB, RAD51D, ENDOG, THBS2, ARPC5, HBEGF, TWIST1, HSBP1, B3GNT3,
TFRC, RPS27, NUDT2, ATP6V1C1, C8G, CHPF, CDH3, SOBP, TSEN54, EPS8, CD6, CBX2, HOXD8, ITGAV, DEFB1, IRX4, TNFSF10, PTPRD, CHFR, IGF1R, GALNT2, CD151, ULK2, RAP1GAP, KNG1,
NFKBIA, MIR21, SCUBE2, AK6, IFNA1, CNN2, P4HA2, APP, SFRP2, MAPK3, KRT1, BCL2, KRAS, KDM4C, FUT6, PAIP2, STXBP5, VEGFC, GSTP1, PFDN4, GRB2, PIK3C2B, HMMR, BIRC3, HOXC13,
SP1, CTNNAL1, AHSA1, MDM2, COL18A1, MIR146A, MIR203A, SERPINB2, UFD1, TPCN2, EIF4B, RBBP6, LIN7C, CD9, RBMX, IL1A, MIR363, RACK1, PABPN1, ATF3, EIF2AK3, MYEOV, DDX3X, ATG12, ILK,
ITPKA, FSCN3, RB1, TIMP1, RAB1A, LONP1, HELZ, RAP1B, FSCN2, UVRAG, HECA, SERPINB4, SEC62, EIF3E, ACIN1, DSG3, KCP, PDE3B, PPP2R2B, COL7A1, EBAG9, TERT, CSMD1, CSGALNACT1, PTEN,
API5, MIR222, ZYX, TP73, TRIP6, CDH2, IRF6, OAS2, MAPK8, CERS2, MANEA, KRT8, LRP1B, STEAP3, LOXL4, NDUFC2, TXNL1, GRHL2, TATDN2, IRX1, MAPK12, XRCC1, DROSHA, HDAC11, RASSF2,
PCDH17, BBC3, HDAC2, MIR197, NAA10, IL6, SFRP1, LIMK1, NRP1, RNF19B, REG4, FOS, KIF4A, RHAG, PA2G4, HSP90AA1, FGF2, ABCB5, MST1, AKAP4, ELAVL1, TNFRSF11B, CDKN1B, DDIT3, MMAB,
CCNK, GPRC5A, TEP1, SERPINB1, KRT13, JUP, WIF1, RUNX3, E2F3, NR4A2, ADAM12, TKTL1, VDR, PTPN11, TNF, PRKCH, PROM1, MIR212, KRT18, MIRLET7D, ATG5, DUSP6, PTPN12, RPSA, RAC3,
BEX2, MATN2, RAC1, ASAP1, FAT1, HNRNPK, LPAR4, MDK, CTNNA3, RAP1A, FASLG, H3-7, TRADD, TGFBR2, NLK, BEX1, CD24, NDUFA13, H3-3B, H3-3A, DNTT, ST14, ATG3, SIRT3, CTNNB1,
IRX3, SERPINB7, MICA, ZEB1, CDH13, EREG, SHH, FAM3B, MOCS2, CRABP2, GZMM, CTHRC1, CD81, PSMD10, TPP2, FGF3, CDK9, ODF1, HDAC6, TGM3, ABCG2, HMGN2, AURKA, TRIM27, ACTN4,
CAV1, STK11, FRK, MRE11, HNRNPDL, EPCAM, SERPINH1, WEE1, TAGLN2, MAPK14, PTPRA, PRKCD, E2F6, FGF7, CHEK1, SCGB3A1, RECQL4, HTATIP2, KRT5, LOX, RNASEL, AREG, MAPRE2, SCIN, PPFIA1,
IRS4, ALDH18A1, RAD17, SIAH2, FSCN1, ONECUT3, OR2AG1, ANO1, RASSF10, TMED5, MMP25, CCL23, MCRIP2, CCNA1, ABCB1, H2AX, ASS1, RASSF1, COMMD9, CENPH, PTK2, SRSF1, BPIFB2, ABCC5, MIR346,
MIR27B, CDC27, EVI5, CMTM5, MAP3K3, GSTM2, CIP2A, S100A2, DIRAS3, UBE3A, CASP10, POT1, MRPS28, MTDH, FPGS, PRDM5, B3GNT7, ISCA2, FHIT, LIN54, OGFR, APIP, ETV4, MMP8, NOL7,
GALR1, KRT14, YY1, COQ6, DNMT1, TRIM7, LGALS1, PSMB4, MIR4315-2, MIR4315-1, DCAF11, ATP2C1, HNRNPL, TGFBR1, ING5, HYAL3, MED12L, ROBO1, AK3, MTA1, PDCD4, CD46, DCAF1, AKR1C3, FJX1,
UXT, CRADD, KDM5A, NUP210, GPR65, PRKDC, FANCF, SKIL, BLCAP, PHOX2A, MAP3K7, ING1, SOX2, VPS35L, PI16, MAP2, LGALS8, CLDN1, CDK1, MMP21, RPL5, ABCD4, DBH, HOXD10, CXCR2,
HLA-B, FAM162A, RALB, TMCC1, SLC2A1, RIPK1, CLDN7, ZMAT3, ATP23, CDC25A, SBNO2, MIR210, PPOX, KDM4B, EIF4A1, BATF2, MIR17, EXOC4, TNRC6C, CD55, PRKAA2, CPOX, PLK1, USP22, HSP90B1,
BMI1, GP5, UBE2E3, PLCE1, CFAP251, CRABP1, MPDZ, KDR, LAMC2, FABP5, TLN1, RBP2, ZNF410, CDC23, FAXDC2, MIR137, BAG1, NQO1, CCNL1, USP4, TPD52, CGB7, CDCA2, GCAT, POR,
CGB5, POLR1C, CGB3, CGB8, UBE2C, SMAD4, MYBL2, C1QBP, MIA, PSMB10, FPR3, NIPBL, RNGTT, LGALS7B, ETS1, MIR25, MMP26, TNFRSF10B, FLG, MAGED4B, MAGED4, SRCAP, CADM2, MIR107, SOD2,
ALDOA, EZH2, CCND2, DOC2B, CER1, FNDC5, CCNE1, CTSL, DAPK1, TRPM7, CAT, EPAS1, BMF, IRF1, IGFBP3, IFITM1, CD59, MIR185, KLK10, DHFR, NDRG1, TSPO, KLRK1, CYP26A1, DELEC1,
TUBB4B, FUCA1, MAP4, FANCE, IL1B, EPB41L3, HOXD11, RGS1, SPHK1, ELAVL3, VPS72, ITGA6, PIK3CA, SCGB1D1, AGRN, DICER1, MT4, TAPBP, MDC1, DGCR8, MYCN, IL17C, KIF2C, IFIT3, IGF1,
KIF15, TADA3, GET3, ARL3, ERCC1, PLXNB1, HOXA5, HOXC5, GPR39, WWP1, CD276, AGER, TRIM28, MTUS1, TDP2, CCNB2, HOXA6, CA10, PIN1, CFH, RLN1, ME3, TRIM44, PEBP1, XAF1,
PTK6, AIFM1, PCCA, HOXC8, TSHZ3, MIR100, CLPTM1L, ADO, BECN1, ZNF222, NANOG, FLT4, TNFRSF10A, RAD21, CCT6A, PPIB, LOC102724852, SUV39H1, SUN1, PTTG1, PHLDA1, SYNE1, CAPNS1, MIR93, HLA-A,
JDP2, ARF1, MCL1, TRAPPC10, PLK2, CD109, RHOA, CACNG8, SLC43A2, MAL, FANCA, COL17A1, FBXO32, NEU2, KRT10, EP300, NPHS1, FNBP1, RND3, ABCC10, ST13, LASP1, E2F4, SMO, PSMD1,
FLOT1, SPINT1, ALX1, DIABLO, GLB1, IGF2BP3, PKP4, LAMC1, FPR2, ERBB3, DLEC1, AATF, FGF4, SULF2, FPR1, CLUH, TOP1, MUC5B, DSC2, UBE2S, ALS2CL, HNMT, HSF2, FANCC, LAMB2,
HLA-C, IFIT1, ARHGEF16, FERMT1, XRCC6, MYH10, GALR2, PTPN13, DCUN1D1, CCL17, GNG7, NEDD9, MUC4, TRAF5, LY6H, FECH, PNMT, CASP2, MAP3K1, BTC, MTAP, SF3B1, GSTA4, JAK1, ADORA2A,
NT5C3A, ADAM10, LRRC38, PTGS1, MPP3, COPS5, IL2, S100A8, TOP2A, CENPF, DEFB4A, MAPK1, PIAS3, TJP1, CXCR5, PCLAF, CXCL3, KIFC1, AQP8, HRH1, JUND, SIX1, HPN, CD48, GPX2,
SET, NBN, ZNF195, YAP1, CDKN1C, GART, MVP, HDAC5, SLC52A3, LSS, NINL, DDX11L8, SKOR2, ITIH3, MACC1, MIR10B, GAPDH, GADD45A, TUSC2, LIN9, IL4R, BMP6, PRDM14, FBXW7, TPT1,
MAU2, SERPINB6, GML, ZEB2, HSP90AB1, PRIMA1, CAGE1, S100A7, FGFR2, HACD3, TSKU, GUK1, IGKV3-20, CADM1, TDP1, SASH1, CHAC1, TXNRD1, PPARG, HDAC1, MIR145, FDFT1, SPAM1, CDX2, ERBB4,
ISG15, IGFBP5, DNM2, HGFAC, LGALS7, HOXD12, CSNK2B, IGHV3-30, CXADR, UROD, TLR3, ICAM1, IL2RG, IFNAR2, RELA, LIMD1, HOPX, SEPTIN4, RBBP4, EBF3, SAA2, FANCM, CDC25B, NEK9, CNTLN,
CBX3, CST6, LTBP3, FOXP1, PDIA6, TNFRSF18, ACYP1, SCX, LTBP2, MAML1, VIP, KLK6, CFB, MELK, IL13, TSPAN1, PDCD11, ZBTB7A, CDX1, TAC1, CTSS, RAD9A, GP6, SNAI2, RCC1,
DUSP3, SBF1, DPT, TRIM33, TNPO3, PHB1, NHERF1, MCPH1, DDX11, NCR1, COL4A1, LGALS3BP, BRCA1, FDPS, C1R, DEFB104B, PTGDS, SLC25A16, KLK13, ECT2, TRIM37, MCM7, TUBB2A, RRM2B, PTPA,
KPNB1, SEMA4D, MTNR1A, AKAP9, DNAJB1, ATR, PADI2, DLL4, TRIM29, NTSR1, SLC12A7, RIPK3, FLT1, CDK2AP1, ILF3, MICB, RAPH1, SOS1, BLOC1S2, HMBS, RPTOR, QPCT, ASAH1, CHKA, DAXX,
LAMA2, C1S, MAGEB2, MRPL21, RIOX2, IGFBP6, RAB10, HK2, ALPG, ALPL, MAPK7, SMG1, ALPP, IL22, VOPP1, ZFX, XRCC3, PKN1, ROCK1, ARHGAP5, CXCL5, VEGFB, AURKB, VAV2, TPX2,
F2, LGALS3, FOXO1, PRF1, FANCL, NUCLEOLIN, ROBO3, GDF15, CTSB, CASP7, LY6K, TUBB, MZF1, LCN2, CBR3, PARP2, ITGA2, MAGEA10, HINT1, MUC2, CEP55, CCL20, ADAM17, RPS8, ATP7A,
NRG1, AXL, EP400, SIAE, HELLS, NOTCH2NLA, SLC12A6, PRSS1, NOTCH2, RAB5A, CD83, ARHGEF12, ZNF254, DNASE1, DOCK8, GZMB, S100A9, RAD51, MIR130B, PAX1, IFNB1, TMEFF2, RIPK4, CCL27, LDHA,
IKBKB, AHRR, PRP4K, E2F5, SPINK1, SFRP5, TLK1, DEFB103B, HBD, FNDC3A, H2AC20, H2AC18, H2AC19, CLDN4, PAK1, CBARP, HES1, SUZ12, GSTA3, STK4, MRPL11, PDCD1LG2, GSTA2, KL, PLOD2,
IL23R, IFI16, GSTA1, PCDH11Y, SYCP3, MAP4K5, CLDN6, ZFY, PRKD3, STX1A, AICDA, PLK4, LEPR, PCDH11X, HSF1, MMP16, CXCR1, CAPN10, YIF1A, MECOM, TPM3, TUBA1A, KLF10, HAND1, HPSE,
HOXB7, CRNN, HOXA11, IGF2, SDC1, S1PR5, HLA-E, LDHAL6B, CRKL, TNFSF13B, ARHGEF7, GLIS2, SIAH1, CYLC1, EEF2, DYNLRB1, CXCL13, RPS6KB1, HOXA13, CD248, NF1, BIRC7, SIX2, GRB10, HBB,
CSTA, PLA2G4A, TDG, XRCC4, GREM2, BAK1, PRNP, MUC1, PKLR, PAOX, HMGB2, CRHR1, CSPG5, MARK2, SMAD3, PTK7, PNRC1, LDHAL6A, KRT15, HTR1B, CCR3, PRDM2, C19orf48P, CCR8, LAP3,
RNF144B, PKM, HTR2C, ACTB, ESAM, ARHGEF1, DYRK1A, EPHA2, PDYN, ACTG1, ENGASE, ELANE, PRDM16, ATG7, TFPI2, ID4, ENPEP, CHGB, PTHLH, TRAF3, CTSK, NME1-NME2, NDN, SF3B2, AMACR,
PSEN1, GLI2, S1PR3, DSC3, NDUFS3, MAPT, CYP1A1, DCN, RRM1, WNT2, PPARA, EWSR1, CCN2, IARS1, PDHX, FBN2, S1PR2, CD40, FLT3, E2F7, CYP2E1, HSPA8, LDHB, MAPK9, ALDH1A1,
SLC1A1, HBA1, RELN, NME2, KCNA1, LDHC, DUSP4, HBA2, MNX1, MYO6, VANGL1, RET, CD274, WWOX, CARD17P, CALU, GLIS1, MAP2K6, ICAM2, HNRNPD, DPYS, CYP2C9, IRF3, MIR133B, FGF1,
SLC6A2, NPS, MCC, MT1X, SHANK2, COL19A1, TXN, FGFR3, PAK4, HPGDS, CNTNAP2, DKK1, PDXK, CD69, HOXB6, GBP1, ABCE1, MMP28, GSTM1, AXIN1, RNF8, IL11, RALA, SPTA1, ID1,
LOXL3, LOXL2, ZNF135, HES2, DES, CYP2R1, KMT2B, SMURF2, CCL22, RHOBTB2, ASCL1, NGF, MLANA, GIT1, FANCD2, LAMB3, JAK2, KSR1, CELF1, WNT5B, MIR214, TPM1, BRIP1, MPEG1, TGM1,
FOSL1, MYBL1, COX5B, CNTN1, XCR1, CASP14, GOLPH3, CBL, YES1, LPAR5, TLX1, KCNC4, HAX1, PRDX4, HSPA4, S1PR1, MMP10, SLPI, CXCL9, MIRLET7B, HOXB3, PPP1R13L, STIP1, MYL3, WNT7A,
NPM1, TH, HBP1, PMS1, ICAM3, HOXB2, NEIL1, CSN1S1, ABCC3, SIK1, ZNF35, CREBBP, OAS1, SLC15A3, SDC2, AIM2, TRPM3, JAK3, PRDX5, AGO2, ATF4, PPP2R1B, XCL1, HOXB5, SEBOX,
BCL2A1, KRT19, KRT17, GBP2, ZFPM2, CFLAR, DUS2, CCR1, CCN4, RBL2, KALRN, KLK5, CD40LG, G0S2, PPP1R15A, CD80, USP9X, ANG, RAC2, GABBR1, CHAT, COL12A1, DTNBP1, CALCA, SAA1,
SFRP4, BCL2L2, NDRG2, PTCH1, CDC73, DOCK1, RIPK2, TBP, SPRR2A, GAB1, ADGRE5, NOTCH3, GAGE1, MSN, ANXA4, EIF4E, GSTT4, TLR4, NFATC3, GSTT1, MIR181C, SMAD2, CSF2, CD5, SIRT1,
TRPC6, ABCA3
